Organism: Homo sapiens
Source: Probes & Drugs

Targets (7):
- AMPC: biochemical pActivity 5.55
- KMT2A (lysine methyltransferase 2A): biochemical pActivity 4.6
- MEN1 (menin 1): biochemical pActivity 4.6
- NPC1 (NPC intracellular cholesterol transporter 1): biochemical pActivity 6.2
- RAB9A (RAB9A, member RAS oncogene family): biochemical pActivity 6.55
- RORC (RAR related orphan receptor C): biochemical pActivity 5.03
- SCD (stearoyl-CoA desaturase): cellular pActivity 5.04

Compound: PD228289
